GO term: parathyroid gland development
Species: Xenopus laevis
Database: Gene Ontology annotations
Description: The process whose specific outcome is the progression of the parathyroid gland over time, from its formation to the mature structure. The parathyroid gland is an organ specialised for secretion of parathyroid hormone.
Identifier: GO:0060017
Parent terms: is a gland development; part of endocrine system development
Aspect: biological process
Evidence codes: ISS sequence or structural similarity

Genes annotated directly (1):
- gcm2.S (glial cells missing homolog 2 S homeolog): acts upstream of or within, ISS
